ZNF586 (zinc finger protein 586)
Homo sapiens, ChEA3 tissue library, retina

Content: genes co-expressed with the factor in samples of this tissue

Co-expressed genes (300):
ZNF417, RBM39, ZNF841, KDM6A, ZNF606, ZNF551, ZNF227, KIZ, ZNF776, ZNF211, ZNF134, TTC3, SON, CECR2, ZNF737, ZNF253, ZNF337, ZNF491, BRWD3, ZNF254, RALGAPA2, SPIN3, LRRC37B, ZNF550, PAXBP1,
ADNP, DDX17, NINL, ZNF781, ZNF671, EWSR1, ATRX, ZNF302, ZNF536, CYP2D6, OFD1, ZNF443, CBFA2T2, ZNF112, SUGP2, RP5-981L23.2, ZNF507, ZNF175, ZNF627, ZNF616, MTMR3, ZNF260, ZNF763, PCDH11X, YPEL1,
HMGN1, ZNF528, RHBDL3, RAB11FIP1P1, DLG3, THOC2, ZNF160, LTN1, MYT1, ZNF324, RP4-669P10.19, VEZF1, CRNKL1, ZNF45, TTI1, LGI4, CRKL, BRWD1, ZFP30, ZNF772, ZNF420, ZNF594, CHD6, RBM12, ZNF180,
ZNF350, RBMX, ZMAT1, VSTM2B, ADARB1, ZNF235, ZNF577, ZNF610, CTD-2027I19.2, HDAC6, ZNF154, MBTD1, PAK3, ZNF532, ZNF559, ZNF133, DYRK1A, MUM1, ZNF418, KCTD15, ZIK1, GSE1, GCNT1P1, RAE1, PAK5,
PCDH19, ARK2C, GPRASP3, ZNF304, ZNF181, NEXMIF, SRSF6, SALL3, ZDHHC8BP, DNAAF9, ZNF711, ZNF24, PCYT1B, CEP95, OGT, CARD8, SMAD4, ZIC3, ZNF83, RPRD1B, MSI2, ZNF132, ZNF30, RHOT1, ZNF543,
MTMR4, ZNF615, PCMTD2, POLR3F, TCP11X2, INSM1, INTS6L, NCOA5, LRRC37BP1, ZNF135, SS18L1, WSCD1, TAF4, DPY19L3, AC074141.3, IQCN, ZNF559-ZNF177, VN1R108P, C21orf91, TTC28, RGL4, TOX3, CASC3, NLGN4X, ZNF836,
ZNF207, PDE9A, ZNF749, ZNF587, RP3-389A20.5, MYO15B, ZNF146, CTCF, ZNF404, PJA1, DGCR8, PHF21B, ZKSCAN2, DCAF8, DNMT3B, CCNG2, TFAP2C, ARMCX5, BTBD3, BCOR, SYNDIG1, ZNF137P, ELMO2, ZNF182, NOL4,
ZSWIM3, SPAG9, SETBP1, PRPSAP2, ZNF709, CLCP1, ITSN1, MKS1, LUC7L3, H3-3B, POLI, ZNF558, CTPS2, CDH20, ZNF833P, IFT27, RALGAPB, ZNF397, CTC1, ZNF136, ZNF587B, SMIM17, MAU2, NF1, NONO,
MMD, PREX1, TCF4, USP43, CNTNAP4, RIBC2, SYTL4, HSDL1, ZNF614, MZF1, SLC25A14, OLIG2, SEPTIN6, PAFAH1B1, ZNF266, ZNF708, PATZ1, MORC3, ZNF607, ZNF75D, STX16-NPEPL1, ANP32A, DCAF7, SHD, CTD-3018O17.5,
ZNF780B, HEATR6, DSCAM, GEMIN8P3, GABPA, TCP10L3, CASK, ZFP90, ZNF700, PHLPP1, ZNF461, SEZ6L, PMEPA1, WSB1, NHS, ZNF792, PPM1D, CACNG5, RBM41, TRIM9, HELZ, PIP4K2B, PLP1, SCML2, RTL6,
ILF3, PRR14L, GOLGA6L9, SRRM4, ADAMTS18, BRD1, GABPB1, IPO5P1, ZNF624, NXF2B, ASXL3, CELF6, LHX4, ZSCAN29, PRDX3P1, CTC-523E23.9, EIF3L, CH17-258A22.4, TP53BP1, ZNF43, ZNF8, THOC1, RTL5, TMEM121B, SAR1AP4,
POGZ, CHD2, RFPL3S, GPM6B, NCAM1, ZNF329, PHF6, RABEP1, COIL, AC006116.22, ERVK3-1, MCM3AP, ZFP3, KIAA0753, WASH5P, NNAT, ZNF521, GID8, CLK1, ZSCAN2, HIC2, RPS11, TAF9B, TBX2, RBM6
